# PMC6207925-CDEV-89-1839-s001.xlsx-Table 4 FDR Hits ODD H ADHD-Unnamed 12 OSR1

Organism: Homo sapiens
Source: Enrichr library Rummagene transcription factors
Set type: gene sets mined from supplementary tables of open-access papers
Resource: https://rummagene.com/

Genes (15):
ZNF454, ELF3, MAFK, FBXW5, ZNF841, CDADC1, ZNF836, SKI, JUN, EPX, ST3GAL3, CCDC30, PEX2, MAFG, ZNF267

Study: PMC6207925
